Organism: Homo sapiens
Source: Enrichr library BioPlex 2017
Set type: proteins that physically interact with the named protein or belong to its complex
Resource: http://bioplex.hms.harvard.edu/

Genes (12):
- BTRC (beta-transducin repeat containing E3 ubiquitin protein ligase)
- ITPRIP (inositol 1,4,5-trisphosphate receptor interacting protein)
- LRP6 (LDL receptor related protein 6)
- MAP1B (microtubule associated protein 1B)
- MAP1S (microtubule associated protein 1S)
- MTHFR (methylenetetrahydrofolate reductase)
- NDUFV2 (NADH:ubiquinone oxidoreductase core subunit V2)
- SNX27 (sorting nexin 27)
- STK3 (serine/threonine kinase 3)
- STK4 (serine/threonine kinase 4)
- VAPA (VAMP associated protein A)
- VAPB (VAMP associated protein B and C)

Gene list: RASSF1
